Organism: Homo sapiens
Source: Harmonizome dataset GO Cellular Component Annotations
Set type: cellular component
Association: gene-cellular component associations from curated gene annotations
Measurement: association by literature curation

Genes (19):
APOC3 VLDLR APOE LSR APOB APOA5 APOL1 APOA2 LPL APOBR APOA1 APOC1 APOM APOC4 SELENOS APOC2 APOO APOH PCYOX1

Gene set: very-low-density lipoprotein particle
A triglyceride-rich lipoprotein particle that is typically composed of APOB100, APOE and APOCs and has a density of about 1.006 g/ml and a diameter of between 20-80 nm. It is found in blood and transports endogenous products (newly synthesized cholesterol and triglycerides) from the liver. (Gene Ontology, GO_0034361)
Link: http://amigo.geneontology.org/amigo/term/GO:0034361
